Gene list: PRAME family
Species: Homo sapiens
Database: Harmonizome dataset InterPro Predicted Protein Domain Annotations
Link: https://www.ebi.ac.uk/interpro/entry/IPR026271
Set type: protein domain
Association: protein-protein domain associations by sequence similarity to domain signatures
Measurement: association by computational motif search

Genes (9):
- PRAME (PRAME nuclear receptor transcriptional regulator)
- PRAMEF1 (PRAME family member 1)
- PRAMEF15 (PRAME family member 15)
- PRAMEF16
- PRAMEF17 (PRAME family member 17)
- PRAMEF2 (PRAME family member 2)
- PRAMEF22 (PRAME family member 22)
- PRAMEF25 (PRAME family member 25)
- PRAMEF6 (PRAME family member 6)
